Ncoa2
Mus musculus, miEAA, NPInter mature

microRNAs (4):
- mmu-miR-582-3p
- mmu-miR-675-3p
- mmu-miR-683
- mmu-miR-92a-2-5p
